Abnormally ossified vertebrae
Homo sapiens, Human Phenotype Ontology gene annotations

An abnormality of the formation and mineralization of one or more vertebrae.

Identifier: HP:0100569
Synonyms: Abnormal bone maturation of vertebra; Abnormal vertebral ossification; Abnormality of ossification/mineralisation of vertebrae
Parent terms: is a Abnormal enchondral ossification; is a Abnormal vertebral morphology
Child terms with annotated genes: Supernumerary vertebral ossification centers (2); Absent or minimally ossified vertebral bodies (14); Delayed vertebral ossification (3)

Genes with this phenotype in their diseases (14):
- COL11A2 (collagen type XI alpha 2 chain): Autosomal recessive otospondylomegaepiphyseal dysplasia (ORPHA:1427, occasional)
- COL2A1 (collagen type II alpha 1 chain): Spondyloepiphyseal dysplasia congenita (ORPHA:94068, frequent); Spondyloepimetaphyseal dysplasia congenita, Strudwick type (ORPHA:93346, frequent)
- EBP (EBP cholestenol delta-isomerase): X-linked dominant chondrodysplasia punctata (ORPHA:35173, frequent)
- FLNB (filamin B): Boomerang dysplasia (ORPHA:1263, very frequent)
- HSPG2 (heparan sulfate proteoglycan 2): Schwartz-Jampel syndrome (ORPHA:800, frequent)
- INPPL1 (inositol polyphosphate phosphatase like 1): Opsismodysplasia (ORPHA:2746, very frequent)
- LBR (lamin B receptor): Greenberg dysplasia (ORPHA:1426, very frequent)
- LEMD3 (LEM domain containing 3): Isolated osteopoikilosis (ORPHA:166119, occasional)
- RMRP (RNA component of mitochondrial RNA processing endoribonuclease): Cartilage-hair hypoplasia (ORPHA:175, very frequent)
- RNU4ATAC (RNA, U4atac small nuclear): Microcephalic osteodysplastic primordial dwarfism types I and III (ORPHA:2636, very frequent)
- RSPO2 (R-spondin 2): Tetraamelia-multiple malformations syndrome (ORPHA:3301, frequent)
- TBX4 (T-box transcription factor 4): Tetraamelia-multiple malformations syndrome (ORPHA:3301, frequent)
- TRAPPC2 (trafficking protein particle complex subunit 2): Spondyloepiphyseal dysplasia tarda (ORPHA:93284, frequent)
- WNT3 (Wnt family member 3): Tetraamelia-multiple malformations syndrome (ORPHA:3301, frequent)

Further genes annotated to more specific terms (13):
VPS35L, SLC26A2, DYNC2H1, SOX9, NKX3-2, BMPER, TRIP11, DYNC2I2, DYNC2I1, WDR35, IFT80, LFNG, ALPL
